nhr-86 (Nuclear hormone receptor family member nhr-86)
Caenorhabditis elegans, TFLink, small- and large-scale evidence

Targets (181):
ndfl-4 rpl-22 egg-5 nhr-10 ugt-20 ND1 vrp-1 cyn-5 rps-12 cox-6B pho-9 srp-8 aex-6 clc-1 nhr-58 cbp-1 nhr-256 nrde-2 gcy-33 fbxa-54 rps-28 trap-3 ipla-3 tald-1 rocf-1
cox-5B dhhc-10 cah-3 tasp-1 ant-1.1 vpat-1 ain-1 tctn-1 supr-1 zip-1 krr-1 eak-4 ints-4 serp-1.1 sng-1 mes-6 sec-61.B tba-2 aqp-9 tub-2 ugt-62 oac-14 dnj-28 dpy-1 dod-3
egl-30 xpg-1 trap-2 ile-2 rpl-7A srh-83 cebp-1 eel-1 ins-7 kvs-3 fcd-2 aex-5 nipa-1 pab-2 ftt-2 kel-8 abcf-2 clec-64 htz-1 cdk-7 nfm-1 zfp-1 sgca-1 cdc-48.1 ins-39
rpl-18A daf-22 lbp-9 zip-2 rpl-35 tag-340 pqn-71 mcd-1 gck-1 rpl-12 rps-3A fbxb-58 atp-6 nhr-178 hsr-9 rfp-1 unc-119 nhr-86 bcmo-2 vem-1 mob-2 sre-47 mog-4 zip-3 set-21
ceh-99 wapl-1 dhs-8 elo-9 herc-1 nhr-107 tos-1 lin-54 ifet-1 srg-46 nlp-40 efsc-1 vhp-1 ska-3 nspc-17 ocr-3 pkc-3 ify-1 cox-5A dpf-3 tir-1 ND2 acl-6 asm-3 gei-6
cnnm-2 ppm-2 dif-1 nspa-9 kbp-5 osta-3 tomm-20 nipi-3 puf-9 rps-19 atad-3 btf-1 unc-115 srz-62 crh-1 wwp-1 trm-2A ttr-45 ugt-13 clec-172 nhr-55 gsy-1 bcmo-1 crml-1 tag-77
ipla-1 clec-174 ltah-1.2 slc-9B.2 rab-7 lys-4 mars-1 cyc-2.1 dgat-2 tatn-1 ugt-41 lin-59 mans-3 vpr-1 ceeh-1 eor-2 fahd-1 rpl-3 oac-6 rpl-15 pud-3 mth-2 srh-269 mex-1 sem-5
aagr-2 iff-2 vha-13 nhl-2 sqrd-1 mrpl-23
